Organism: Drosophila melanogaster
Source: Alliance of Genome Resources disease annotations
Evidence codes: IEA electronic annotation

Associated genes (3):
- CG4960 (uncharacterized protein): implicated via orthology, IEA based on YOP1 (Sce)
- ReepA (Receptor expression enhancing protein A): implicated, CEA (ReepA<541>) PMID:31803000 | implicated via orthology, IEA based on REEP1 (Hsa), Reep1 (Mmu)
- ReepB (Receptor expression enhancing protein B): implicated via orthology, IEA based on YOP1 (Sce)

Disease: hereditary spastic paraplegia 31
A hereditary spastic paraplegia that has material basis in mutation in the REEP1 gene on chromosome 2p11.
Identifier: DOID:0110782
Synonyms: autosomal dominant spastic paraplegia 31; autosomal dominant spastic paraplegia type 31; SPG31
Parent terms: is a autosomal dominant disease; is a hereditary spastic paraplegia
